Organism: Homo sapiens
Source: GeneSigDB
Tissue: Leukemia
Study organism: Human
Platform: affy_U133Plus2
Source paper: PMID 20032505, TableS71

Genes (103):
AHCY DNAJC5 OCIAD2 CNKSR2 PABPC4 TNFRSF18 CYB5R2 IGF1R NADK2 DHX33 ATL1 S100A16 HOXA4 PLEKHG4B NEK6 TMF1 JAG1 BEST3 AREG SNORA74A ADARB1 HOXA3 CACNA2D4 LHFPL6 SUPT3H
KLF8 TGFA COL9A1 PBX3 PIP4K2C CDKN2A FNBP1L SPON2 RAB11FIP4 REN RUNX2 HMGA1 FAM110C PLCB4 IGLL3P PAK1IP1 NOP16 MYC C1QBP SCN3A IGLC2 HOXB9 COBLL1 MLLT3 TBL1X
LINC00173 NPM1 TMEM64 GOLGA8IP IL12RB2 TNFRSF14 LDHB SERPINE1 CLEC2B CPNE8 ZAP70 KLF11 NPM3 CFAP92 RUBCNL BAG2 TCF4 DNAJC1 NFATC4 SNX30 CARD11 DNTT HOXA5 GOLGA8B ZNF101
DTX3 KHDRBS3 BTBD3 IGLL5 MOCS2 CACNA2D2 ADAM23 ABHD4 TFAP2C BMI1 LTK JCHAIN CDHR3 TPD52L2 RPP40 SYNGR1 SH3PXD2A GNG11 IFTAP TBC1D16 ZBP1 HOXA2 CSMD1 AC090699.1 NUDT5
KIF21B ZNF521 CCNJ

Signature: Leukemia_Stam09_150genes_Figure5
Table S7. Probe set IDs and descriptions  gene names  log-fold changes  and p-values corresponding to Fig. 5
